HCFC1 (Homo sapiens): relations recorded in MSigDB transcription factor motif sets

HCFC1 has its expression controlled by HSF1; JUN; RELA; TFCP2.